Relations of Homo sapiens TMOD4 in curated interaction databases, through Pathway Commons

TMOD4 interacts with ACAD11 (IntAct/BioGRID) [PMID 28514442, 33961781]; ALAS1 (IntAct/BioGRID) [PMID 28514442, 33961781]; APP (BioGRID) [PMID 21832049]; CDC37L1 (IntAct/BioGRID) [PMID 25036637]; FECH (IntAct/BioGRID) [PMID 28514442, 33961781]; FLII (IntAct/BioGRID) [PMID 28514442, 33961781]; GAN (BioGRID) [PMID 33961781]; GIT1 (IntAct/BioGRID) [PMID 28514442, 33961781]; GIT2 (IntAct/BioGRID) [PMID 28514442, 33961781]; HAUS5 (IntAct/BioGRID) [PMID 28514442]; HSP90AA4P (IntAct) [PMID 28514442]; HSP90AB1 (IntAct/BioGRID) [PMID 25036637]; IDH1 (IntAct/BioGRID) [PMID 27229929]; KANK2 (IntAct/BioGRID) [PMID 28514442, 33961781]; KAT14 (IntAct/BioGRID) [PMID 28514442, 33961781]; LRRFIP1 (IntAct/BioGRID) [PMID 28514442, 33961781]; LRRFIP2 (IntAct/BioGRID) [PMID 28514442, 33961781]; MTFR2 (IntAct/BioGRID) [PMID 28514442, 33961781]; MYO5A (IntAct/BioGRID) [PMID 28514442, 33961781]; MYO5C (IntAct/BioGRID) [PMID 28514442, 33961781]; MYO9A (IntAct/BioGRID) [PMID 28514442, 33961781]; MYO9B (IntAct/BioGRID) [PMID 28514442]; NEB (BioGRID) [PMID 11016930]; NELFA (IntAct/BioGRID) [PMID 28514442, 33961781]; PCNA (IntAct) [PMID 26030842].
TMOD4 interacts with PHKA1 (BioGRID) [PMID 28514442, 33961781]; SHD (BioGRID) [PMID 33961781]; TTC4 (IntAct/BioGRID) [PMID 25036637]; TXN2 (IntAct/BioGRID) [PMID 32296183].